Transcription factor: MYPOP (Myb related transcription factor, partner of profilin)
Species: Homo sapiens
Database: ChEA3 tissue library, breast
Content: genes co-expressed with the factor in samples of this tissue

Co-expressed genes (300):
AKT1S1, GSK3A, FAM174C, MRPL12, CCDC124, UBE2M, JOSD2, SDHAF1, TSR3, EMC6, CARM1, ATP5F1D, MRPS2, MRPL4, ZNF593, YDJC, MRPL34, U2AF2, BAX, ZNF581, SNRPA, CLPTM1, ARHGDIA, FAM89B, ASPHD1,
MGAT4B, CHCHD10, LSM10, ADISSP, CCDC85B, PPP1R14B, PRR7, SLX9, SSNA1, NOB1, MIF, NDUFB7, TMEM147, TMEM160, NACC1, DEXI, MZT2B, PTMS, SAC3D1, DOHH, EIF5A, BCL2L12, TSC22D4, PUSL1, SNAPC2,
ENTREP3, HIGD2A, ZNF524, ENDOG, ZBTB45, H2AX, C1orf122, ZNF787, PPP5C, CTXN1, MRPS34, EMD, MPG, ISOC2, MAP2K2, OVCA2, ENTR1, SRM, IFRD2, GIPC1, DAZAP1, NT5DC2, PRCC, STUB1, KLC2,
ATG4D, TOMM40, SDF2L1, PRELID1, PIK3R2, RTL8A, AURKAIP1, NDUFAF8, NICOL1, ECSIT, MRPL23, TMUB1, HSPBP1, TMEM250, ERI3, UBAC1, YIF1A, PAFAH1B3, SIRT6, SPINDOC, CHERP, NAA10, SDF4, ZNHIT2, SZRD1,
INTS15, FBXL15, C19orf53, ZNF598, YKT6, TKT, TUFM, VARS1, TMEM177, RAB3A, RPS2, SGTA, MLF2, NAT14, ATAD3A, TCF3, DNPH1, AP2S1, MRPS12, SH3GL1, TMED9, FARSA, SLC25A1, MTFP1, HIRA,
SCAND1, SAMD1, AP2A1, REXO4, NELFB, HRAS, BSG, PFN1, DPM3, CTU2, RPL18A, PRKCSH, PLPPR2, PTBP1, RTL8C, RPS15, TPRA1, HDHD5, SNRPD2, PDAP1, C17orf100, ADRM1, ZDHHC12, CHCHD6, CCDC86,
UBTD1, TEAD4, REEP4, MRPL28, GNB2, POLD2, TRIR, RNF26, WDR18, NPM3, CIZ1, ARL6IP4, CLPP, ATF5, TMED1, MAZ, RPS16, TAF6, ERF, STRN4, ZNF511, COPE, CTDNEP1, RAVER1, RRS1,
IRAK1, MRPL37, DCTPP1, PCBP1, TRIP6, ZMYND19, COMTD1, RPS19BP1, PGLS, MBOAT7, MANBAL, CD320, HMBS, DDT, ANTKMT, FNDC10, RPL29, SOX12, TSPO, COX5A, RPUSD1, TMEM102, CDC25B, BRMS1, SURF2,
LYPLA2, ATP6V0C, PRADC1, NDUFB10, ZNRF2P1, POP7, NCLN, RPL18, STX10, FUOM, CUEDC2, PRPF31, DGCR6L, BRI3, MOSPD3, MLST8, B4GALT2, MRPL43, NUDT18, MRPL41, CCDC71, MYDGF, LRFN3, RITA1, DRAP1,
NOC2L, GTF2F1, GATAD2A, PDXP, NHP2, PPDPF, MCAT, WIZ, AC112497.1, SMARCB1, MRPS26, MRPS24, KTI12, CDC34, RAC3, ARPC1A, URM1, SLC27A4, CDK2AP2, EXOSC5, AP1S1, SSBP4, WDR5, CSK, UFSP1,
PRKACA, PEX14, PHPT1, KHSRP, STK32C, CCAR2, NCS1, ETV2, B3GAT3, SLC25A39, SLC25A1P5, NAA80, BANF1, PIAS4, METTL26, VKORC1, BCKDK, NT5C, LSM2, TSPAN17, YBX1, NDUFB11, EDF1, NSMF, RPS6KA4,
HOMER3, CHTF8, NTHL1, RNF167, RP11-80H5.5, RUVBL2, PKMYT1, PHF23, ALKBH2, RCE1, SEC61B, MVD, MDH2, PDF, PFDN6, NT5C3B, SCAF1, CMC4, PLOD3, AC012314.1, AC012314.2, AC012314.3, AC012314.4, AC012314.5, AC012314.6
